Disease: Coxsackievirus Infections
Species: Homo sapiens
Database: DisGeNET, curated associations
UMLS: C0010246
Class: Disease or Syndrome

Associated genes (6):
- IL6 (interleukin 6): score 0.30; CTD; 1 papers
- SLC22A3 (solute carrier family 22 member 3): score 0.30; CTD; 1 papers
- SLC22A4 (solute carrier family 22 member 4): score 0.30; CTD; 1 papers
- SLC22A5 (solute carrier family 22 member 5): score 0.30; CTD; 1 papers
- TNF (tumor necrosis factor): score 0.30; CTD; 1 papers
- SIVA1 (SIVA1 apoptosis inducing factor): score 0.30; CTD; 1 papers
